# GOBP_ANTIBACTERIAL_HUMORAL_RESPONSE

Organism: Homo sapiens
Source: MSigDB 2026.2.Hs, GO biological process

antibacterial humoral response

Members (87):
ADM, ANG, APP, B2M, BPI, BPIFA1, CALCA, CAMP, CTSG, DAO, DCD, DEFA1, DEFA1B, DEFA3, DEFA4, DEFA5, DEFA6, DEFB1, DMBT1, ELANE, FAU, FGA, FGB, H2BC10, H2BC11,
H2BC12, H2BC12L, H2BC13, H2BC14, H2BC15, H2BC17, H2BC18, H2BC19P, H2BC21, H2BC26, H2BC3, H2BC4, H2BC5, H2BC6, H2BC7, H2BC8, H2BC9, HLA-A, HLA-E, IGHA1, IGHA2, IGHD, IGHE, IGHG1, IGHG2,
IGHG3, IGHG4, IGHM, IGKV3-20, JCHAIN, KLK3, KLK5, KLK7, LPO, LTF, NPY, PGC, PI3, PLA2G1B, PLA2G6, RNASE3, RNASE4, RNASE6, RNASE7, RPL39, SEMG1, SEMG2, SLPI, SPINK5, SPRR2A,
TAC1, TF, VIP, WFDC10A, WFDC10B, WFDC11, WFDC12, WFDC13, WFDC2, WFDC3, WFDC5, WFDC9

Exact source: GO:0019731
